red light signaling pathway
Aspergillus nidulans FGSC A4, Gene Ontology annotations

The series of molecular signals initiated upon sensing of red light by a photoreceptor molecule. Red light is electromagnetic radiation of wavelength of 580-700nm. An example of this response is seen at the beginning of many plant species developmental stages. These include germination, and the point when cotyledon expansion is triggered. In certain species these processes take place in response to absorption of red light by the pigment molecule phytochrome, but the signal can be reversed by exposure to far red light. During the initial phase the phytochrome molecule is only present in the red light absorbing form, but on absorption of red light it changes to a far red light absorbing form, triggering progress through development. An immediate short period of exposure to far red light entirely returns the pigment to its initial state and prevents triggering of the developmental process. A thirty minute break between red and subsequent far red light exposure renders the red light effect irreversible, and development then occurs regardless of whether far red light exposure subsequently occurs.

Identifier: GO:0010161
Synonyms: red light phototransduction; red light signal transduction; red light signalling pathway
Parent terms: is a red or far-red light signaling pathway; is a cellular response to red light
Aspect: biological process
Evidence codes: IEA electronic annotation

Genes annotated directly (1):
- fphA (protein fphA): involved in, IEA
